# dolichol-phosphate-mannose synthase complex

Organism: Gallus gallus
Source: Gene Ontology annotations
Aspect: cellular component
Evidence codes: IEA electronic annotation

A protein complex that possesses dolichyl-phosphate beta-D-mannosyltransferase activity; contains a catalytic subunit, a regulatory subunit, and a third subunit that stabilizes the complex. In human and several other metazoa, the subunits are named DPM1, DPM2 and DPM3, respectively.

Genes annotated directly (1):
- DPM1 (dolichyl-phosphate mannosyltransferase subunit 1, catalytic): part of, IEA

Identifier: GO:0033185
Synonyms: dolichyl-phosphate beta-D-mannosyltransferase complex; DPM synthase complex
Parent terms: is a mannosyltransferase complex
